Mitochondrial Dysfunction
Homo sapiens, miEAA, TAM Function precursor

microRNAs (3):
hsa-mir-570, hsa-mir-141, hsa-mir-106b
